negative regulation of MAP kinase activity (GO:0043407)
Drosophila melanogaster, FlyEnrichr library GO Biological Process GeneRIF

Set type: genes linked to the term through PubMed papers that mention both

Genes (15):
Mkp3 puc raw Cdc42 Dredd Ack wg E(z) how Traf6 Ptp61F Atg9 tay kay nmo
